# Thiol protease inhibitor

Organism: Homo sapiens
Source: Human Protein Atlas

Genes (24):
BIRC5 BIRC6 BIRC7 CARD16 CARD18 CAST CST1 CST11 CST2 CST3 CST4 CST5 CST6 CST7 CST8 CST9 CST9L CSTA CSTB CSTL1 KNG1 NAIP WFDC2 XIAP
